ARHGAP35 (Homo sapiens): relations recorded in curated interaction databases

ARHGAP35 interacts with AAMDC (BioGRID) [PMID 32203420]; ACTB (BioGRID) [PMID 34079125]; ACTC1 (BioGRID) [PMID 30890647]; BAG2 (BioGRID) [PMID 33961781]; BCL6 (IntAct/BioGRID) [PMID 16147992]; BOLA2 (BioGRID) [PMID 32203420]; BOLA2B (BioGRID) [PMID 32203420]; CBS (BioGRID) [PMID 32203420]; CDC42 (IntAct/BioGRID) [PMID 9535855, 21311754]; CFL1 (IntAct/BioGRID) [PMID 32203420]; CFTR (IntAct) [PMID 36012204]; CHCHD3 (BioGRID) [PMID 32203420]; CIRBP (BioGRID) [PMID 32203420]; CRACDL (BioGRID) [PMID 35271311]; CSTB (IntAct/BioGRID) [PMID 32203420]; CTTN (BioGRID) [PMID 31623230]; DCAF15 (BioGRID) [PMID 31452512]; DISC1 (IntAct) [PMID 31413325]; DNAJA2 (BioGRID) [PMID 33961781]; DUT (IntAct/BioGRID) [PMID 32203420]; ECT2 (BioGRID) [PMID 18642445]; EFTUD2 (BioGRID) [PMID 28515276]; ESR2 (BioGRID) [PMID 29509190]; EZR (IntAct/BioGRID) [PMID 29568061]; FAM167A (BioGRID) [PMID 33961781].
ARHGAP35 interacts with FTL (BioGRID) [PMID 33961781]; GBF1 (BioGRID) [PMID 31519766]; GLOD4 (BioGRID) [PMID 32203420]; GOLGA1 (BioGRID) [PMID 34079125]; GRB2 (BioGRID) [PMID 12441060, 22505611]; GSK3A (BioGRID) [PMID 36779422]; GSK3B (BioGRID) [PMID 36779422]; HMGN1 (IntAct/BioGRID) [PMID 32203420]; HNRNPL (BioGRID) [PMID 28611215]; HSPA12A (BioGRID) [PMID 33961781]; HSPA12B (BioGRID) [PMID 33961781]; HSPA1A (BioGRID) [PMID 33961781]; HSPA1B (BioGRID) [PMID 33961781]; HSPA7 (BioGRID) [PMID 33961781]; KLHL14 (BioGRID) [PMID 33961781]; KRT31 (BioGRID) [PMID 25416956]; LIMCH1 (BioGRID) [PMID 35831314]; MAPT (IntAct) [PMID 35063084]; MCTS1 (IntAct/BioGRID) [PMID 32203420]; MIB1 (BioGRID) [PMID 31462741]; MOB2 (IntAct/BioGRID) [PMID 32203420]; MTPN (IntAct/BioGRID) [PMID 32203420]; NAA40 (BioGRID) [PMID 33916271]; NEK4 (IntAct/BioGRID) [PMID 25798074]; NHLRC2 (BioGRID) [PMID 30397336].
ARHGAP35 interacts with NME2 (IntAct/BioGRID) [PMID 32203420]; NTRK1 (BioGRID) [PMID 25921289]; NUDT21 (BioGRID) [PMID 32203420]; PA2G4 (BioGRID) [PMID 35271311]; PDGFRB (IntAct) [PMID 31585087]; PFN1 (BioGRID) [PMID 34079125]; PLEKHA2 (BioGRID) [PMID 33961781]; PLEKHG7 (BioGRID) [PMID 33961781]; PRDX2 (BioGRID) [PMID 32203420]; PRNP (BioGRID) [PMID 36543142]; PRP4K (BioGRID) [PMID 32203420]; PSPC1 (BioGRID) [PMID 32203420]; PTPRZ1 (HPRD) [PMID 16513268]; RAC1 (BioGRID) [PMID 9535855, 32203420]; RAC2 (BioGRID) [PMID 31871319]; RAC3 (BioGRID) [PMID 31871319, 32203420]; RASA1 (BioGRID) [PMID 8189062, 8419471, 9034330, 35271311]; RHOA (IntAct/BioGRID) [PMID 9535855, 9548756, 15102857, 31623230, 32203420]; RHOB (IntAct/BioGRID) [PMID 32203420, 34079125]; RHOD (BioGRID) [PMID 31871319]; RHOG (BioGRID) [PMID 31871319]; RHOJ (BioGRID) [PMID 31871319]; RND1 (IntAct/DIP/BioGRID) [PMID 22807448, 25531777]; RND2 (BioGRID) [PMID 22807448]; RND3 (BioGRID) [PMID 22807448, 31871319].
ARHGAP35 interacts with RTRAF (BioGRID) [PMID 32203420]; SERPINB2 (IntAct/BioGRID) [PMID 28514442, 33961781]; SF1 (BioGRID) [PMID 32203420]; SF3B3 (BioGRID) [PMID 33961781]; SHTN1 (BioGRID) [PMID 35831314]; SNCA (BioGRID) [PMID 36634849]; SNRNP70 (BioGRID) [PMID 32203420]; SRC (HPRD) [PMID 9819392]; SRSF2 (IntAct/BioGRID) [PMID 32203420]; STAU1 (BioGRID) [PMID 36232890]; STOML2 (BioGRID) [PMID 32203420]; TCERG1 (BioGRID) [PMID 26344197]; TIPARP (BioGRID) [PMID 35439318]; TJP2 (BioGRID) [PMID 34079125]; TOP3B (BioGRID) [PMID 35748872]; TRIM65 (BioGRID) [PMID 31332286]; TRIM67 (BioGRID) [PMID 36215168]; UBA6 (BioGRID) [PMID 35831314]; UCHL3 (IntAct/BioGRID) [PMID 32203420]; VASP (BioGRID) [PMID 34079125]; VIRMA (BioGRID) [PMID 29507755]; ZNRD2 (BioGRID) [PMID 33961781].